Factor: Foxp2 (forkhead box P2)
Species: Mus musculus
Database: ChIP-Atlas target genes
Method: ChIP-seq peaks within 5 kb of the transcription start site, averaged over public experiments; at most 1,000 genes are listed

Genes ranked by mean peak score (15):
- Tcstv3 (2 cell stage variable group member 3)
- Cldn34d (claudin 34D)
- Brox (BRO1 domain and CAAX motif containing)
- Aida (axin interactor, dorsalization associated)
- Tmem125 (transmembrane protein 125)
- Asmt (acetylserotonin O-methyltransferase)
- Tex53 (testis expressed 53)
- Ulbp3 (UL16 binding protein 3)
- Srpx2 (sushi-repeat-containing protein, X-linked 2)
- Cdkn1a (cyclin dependent kinase inhibitor 1A)
- Cntnap2 (contactin associated protein-like 2)
- Scgb1a1 (secretoglobin, family 1A, member 1)
- Plaur (plasminogen activator, urokinase receptor)
- Mef2c (myocyte enhancer factor 2C)
- Disc1 (disrupted in schizophrenia 1)
